# Intermediate epithelia, urethra female

Organism: Homo sapiens
Source: Human Reference Atlas ASCT+B tables
Organ: urethra female
References: DOI: 10.1002/path.5751

Gene markers (3):
ESR1 KRT13 MUC4

Located in: epithelium of female prostatic urethra
